# hydroxypyruvate reductase (NADPH) activity

Organism: Homo sapiens
Source: Gene Ontology annotations
Aspect: molecular function
Evidence codes: EXP inferred from experiment; IEA electronic annotation

Catalysis of the reaction: (R)-glycerate + NADP+ = 3-hydroxypyruvate + NADPH + H+.

Genes annotated directly (1):
- GRHPR (glyoxylate and hydroxypyruvate reductase): enables, EXP PMID:10484776; EXP PMID:10524214; IEA

Identifier: GO:0120509
Parent terms: is a hydroxypyruvate reductase [NAD(P)H] activity
